Organism: Homo sapiens
Source: DoRothEA
Confidence scale: A (highest, curated) to E (lowest, predicted from motifs or co-expression)

Confidence A, positive mode of regulation (13):
- ADORA2A (adenosine A2a receptor)
- BHLHE40 (basic helix-loop-helix family member e40)
- CA9 (carbonic anhydrase 9)
- EGLN3 (egl-9 family hypoxia inducible factor 3)
- EPO (erythropoietin)
- FLT1 (fms related receptor tyrosine kinase 1)
- PDGFB (platelet derived growth factor subunit B)
- POU5F1 (POU class 5 homeobox 1)
- SERPINE1 (serpin family E member 1)
- SLC11A2 (solute carrier family 11 member 2)
- SPHK1 (sphingosine kinase 1)
- TERT (telomerase reverse transcriptase)
- VEGFA (vascular endothelial growth factor A)

Transcription factor: EPAS1 (endothelial PAS domain protein 1)
